GO term: negative regulation of dendrite extension
Species: Macaca mulatta
Database: Gene Ontology annotations
Description: Any process that stops, prevents or reduces the frequency, rate or extent of dendrite extension.
Identifier: GO:1903860
Synonyms: down regulation of dendrite extension; down-regulation of dendrite extension; downregulation of dendrite extension; up regulation of dendrite retraction; up-regulation of dendrite retraction
Parent terms: is a negative regulation of cell growth; is a negative regulation of developmental growth; is a regulation of dendrite extension
Regulates: negatively regulates dendrite extension
Aspect: biological process
Evidence codes: IEA electronic annotation

Genes annotated directly (1):
- OSTN (osteocrin): involved in, IEA
